VMAC
Homo sapiens, Harmonizome dataset Pathway Commons Protein-Protein Interactions

vimentin-type intermediate filament associated coiled-coil protein.  (NCBI Entrez Gene Database, 400673)

Link: http://www.ncbi.nlm.nih.gov/gene/400673
Set type: interacting protein
Association: protein-protein associations from low-throughput or high-throughput protein-protein interaction data
Measurement: association by data aggregation

Genes (138):
- ACSM2B (acyl-CoA synthetase medium chain family member 2B)
- ACTB (actin beta)
- AKAP8 (A-kinase anchoring protein 8)
- BAIAP2L1 (BAR/IMD domain containing adaptor protein 2 like 1)
- BAZ1A (bromodomain adjacent to zinc finger domain 1A)
- BCLAF1 (BCL2 associated transcription factor 1)
- CGN (cingulin)
- CNTRL (centriolin)
- COIL (coilin)
- CPT1A (carnitine palmitoyltransferase 1A)
- CSE1L (chromosome segregation 1 like)
- CWC15 (CWC15 spliceosome associated protein)
- DBN1 (drebrin 1)
- DDX50 (DExD-box helicase 50)
- DOK6 (docking protein 6)
- EFTUD2 (elongation factor Tu GTP binding domain containing 2)
- EIF2A (eukaryotic translation initiation factor 2A)
- EPS15L1 (epidermal growth factor receptor pathway substrate 15 like 1)
- ESR1 (estrogen receptor 1)
- ESR2 (estrogen receptor 2)
- EXOSC10 (exosome component 10)
- EXOSC4 (exosome component 4)
- FMR1 (fragile X messenger ribonucleoprotein 1)
- FTSJ3 (FtsJ RNA 2'-O-methyltransferase 3)
- FXR2 (FMR1 autosomal homolog 2)
- GCC2 (GRIP and coiled-coil domain containing 2)
- GNL3 (G protein nucleolar 3)
- GSN (gelsolin)
- GTF3C2 (general transcription factor IIIC subunit 2)
- GTF3C3 (general transcription factor IIIC subunit 3)
- GTF3C4 (general transcription factor IIIC subunit 4)
- GTF3C5 (general transcription factor IIIC subunit 5)
- H2BC12L (H2B clustered histone 12 like)
- H4C6 (H4 clustered histone 6)
- HNRNPCL1 (heterogeneous nuclear ribonucleoprotein C like 1)
- HNRNPH2 (heterogeneous nuclear ribonucleoprotein H2)
- HSPA1B (heat shock protein family A (Hsp70) member 1B)
- HSPA8 (heat shock protein family A (Hsp70) member 8)
- KANK2 (KN motif and ankyrin repeat domains 2)
- LACTB (lactamase beta)
- LAMB1 (laminin subunit beta 1)
- LAS1L (LAS1 like ribosome biogenesis factor)
- LIMA1 (LIM domain and actin binding 1)
- LRRC59 (leucine rich repeat containing 59)
- MED1 (mediator complex subunit 1)
- MED17 (mediator complex subunit 17)
- MED4 (mediator complex subunit 4)
- MIDEAS (mitotic deacetylase associated SANT domain protein)
- MKI67 (marker of proliferation Ki-67)
- MLLT1 (MLLT1 super elongation complex subunit)
- MRPS15 (mitochondrial ribosomal protein S15)
- MRPS22 (mitochondrial ribosomal protein S22)
- MYBBP1A (MYB binding protein 1a)
- MYH13 (myosin heavy chain 13)
- MYH14 (myosin heavy chain 14)
- MYH4 (myosin heavy chain 4)
- MYH7 (myosin heavy chain 7)
- MYH7B (myosin heavy chain 7B)
- MYL6 (myosin light chain 6)
- MYLK2 (myosin light chain kinase 2)
- MYO1C (myosin IC)
- MYO1D (myosin ID)
- NAT10 (N-acetyltransferase 10)
- NCOA3 (nuclear receptor coactivator 3)
- NEBL (nebulette)
- NEFH (neurofilament heavy chain)
- NKRF (NFKB repressing factor)
- NOLC1 (nucleolar and coiled-body phosphoprotein 1)
- NOP56 (NOP56 ribonucleoprotein)
- NRF1 (nuclear respiratory factor 1)
- NRIP1 (nuclear receptor interacting protein 1)
- PELP1 (proline, glutamate and leucine rich protein 1)
- PIP (prolactin induced protein)
- PKP3 (plakophilin 3)
- POLR1E (RNA polymerase I subunit E)
- POM121 (POM121 transmembrane nucleoporin)
- PPRC1 (PPARG related coactivator 1)
- PSMD12 (proteasome 26S subunit, non-ATPase 12)
- PTCD3 (pentatricopeptide repeat domain 3)
- PTPN23 (protein tyrosine phosphatase non-receptor type 23)
- PURA (purine rich element binding protein A)
- PURB (purine rich element binding protein B)
- PWP1 (PWP1 homolog, endonuclein)
- RBM10 (RNA binding motif protein 10)
- RBM14 (RNA binding motif protein 14)
- RBM28 (RNA binding motif protein 28)
- RFC1 (replication factor C subunit 1)
- RFC2 (replication factor C subunit 2)
- RFC4 (replication factor C subunit 4)
- RIMS2 (regulating synaptic membrane exocytosis 2)
- RPL10A (ribosomal protein L10a)
- RPL17 (ribosomal protein L17)
- RPL18A (ribosomal protein L18a)
- RPL23 (ribosomal protein L23)
- RPL29 (ribosomal protein L29)
- RPL36AL (ribosomal protein L36a like)
- RPL7 (ribosomal protein L7)
- RPL7A (ribosomal protein L7a)
- RPLP0 (ribosomal protein lateral stalk subunit P0)
- RPS11 (ribosomal protein S11)
- RPS13 (ribosomal protein S13)
- RPS16 (ribosomal protein S16)
- RPS17 (ribosomal protein S17)
- RPS18 (ribosomal protein S18)
- RPS25 (ribosomal protein S25)
- RPS26 (ribosomal protein S26)
- RPS27L (ribosomal protein S27 like)
- RPS3 (ribosomal protein S3)
- RPS4X (ribosomal protein S4 X-linked)
- RPS9 (ribosomal protein S9)
- RRP1 (ribosomal RNA processing 1)
- RRP12 (ribosomal RNA processing 12 homolog)
- RRP1B (ribosomal RNA processing 1B)
- SEMG2 (semenogelin 2)
- SENP3 (SUMO specific peptidase 3)
- SHROOM3 (shroom family member 3)
- SMARCA5 (SNF2 related chromatin remodeling ATPase 5)
- SMN2 (survival of motor neuron 2, centromeric)
- SPOUT1 (SPOUT domain containing methyltransferase 1)
- SPTBN2 (spectrin beta, non-erythrocytic 2)
- SRRM2 (serine/arginine repetitive matrix 2)
- STAU1 (staufen double-stranded RNA binding protein 1)
- STK31 (serine/threonine kinase 31)
- SURF6 (surfeit 6)
- TTC21B (tetratricopeptide repeat domain 21B)
- UBA52 (ubiquitin A-52 residue ribosomal protein fusion product 1)
- UBN1 (ubinuclein 1)
- UBR3 (ubiquitin protein ligase E3 component n-recognin 3)
- VPS41 (VPS41 subunit of HOPS complex)
- WDR18 (WD repeat domain 18)
- WNK4 (WNK lysine deficient protein kinase 4)
- ZC3H18 (zinc finger CCCH-type containing 18)
- ZC3HAV1 (zinc finger CCCH-type containing, antiviral 1)
- ZFP91 (ZFP91 zinc finger protein, atypical E3 ubiquitin ligase)
- ZFR (zinc finger RNA binding protein)
- ZNF512B (zinc finger protein 512B)
- ZNF638 (zinc finger protein 638)
- ZSWIM9 (zinc finger SWIM-type containing 9)
